Gene set: ccnh
Species: Homo sapiens
Database: Harmonizome dataset GeneRIF Biological Term Annotations
Description: cyclin H. The protein encoded by this gene belongs to the highly conserved cyclin family, whose members are characterized by a dramatic periodicity in protein abundance through the cell cycle. Cyclins function as regulators of CDK kinases. Different cyclins exhibit distinct expression and degradation patterns which contribute to the temporal coordination of each mitotic event. This cyclin forms a complex with CDK7 kinase and ring finger protein MAT1. The kinase complex is able to phosphorylate CDK2 and CDC2 kinases, thus functions as a CDK-activating kinase (CAK). This cyclin and its kinase partner are components of TFIIH, as well as RNA polymerase II protein complexes. They participate in two different transcriptional regulation processes, suggesting an important link between basal transcription control and the cell cycle machinery. A pseudogene of this gene is found on chromosome 4. Alternate splicing results in multiple transcript variants.[provided by RefSeq, Nov 2010] (NCBI Entrez Gene Database, 902)
Set type: biological term
Association: gene-biological term associations from literature-supported statements describing functions of genes
Measurement: association by literature curation

Genes (3):
CCNH, ABCG2, CDK7
